Organism: Mus musculus
Source: MSigDB 2026.2.Mm, GO biological process

Members (6):
Pgrmc1, Rxra, Lrp2, Tmem97, Pparg, Apoe

Gene list: GOBP_POSITIVE_REGULATION_OF_LIPOPROTEIN_TRANSPORT
positive regulation of lipoprotein transport
Exact source: GO:0140077
